GGAGGCA
Homo sapiens, miEAA, miRBase Seed family mature

microRNAs (2):
- hsa-miR-3612
- hsa-miR-650
